Organism: Mus musculus
Source: miEAA, GO Annotations indirect mature

microRNAs (3):
- mmu-miR-340-5p
- mmu-miR-362-5p
- mmu-miR-758-3p

microRNA set: platelet degranulation (GO:0002576)
